Nephropathia Epidemica
Homo sapiens, DisGeNET, all sources

UMLS: C0242993
Class: Disease or Syndrome

Score below 0.1, mostly text-mined (9):
TNF, HLA-DRB1, IL1A, IL1B, IL1RN, CLU, GH1, IL1R1, RBM45
